# calcium ion transmembrane transporter activity

Organism: Bos taurus
Source: Gene Ontology annotations
Aspect: molecular function
Evidence codes: IBA biological aspect of ancestor; IEA electronic annotation

Enables the transfer of calcium (Ca) ions from one side of a membrane to the other.

Genes annotated directly (1):
- TMEM165 (transmembrane protein 165): enables, IBA

Genes annotated directly: enables, IEA (4):
SLC24A5, ATP2B4, SLC8A2, TRPM6

Further genes annotated to more specific terms (105):
A0AAA9S9T4, ANXA2, ANXA6, ATP2A1, ATP2A2, ATP2A3, ATP2B1, ATP2B2, ATP2C1, ATP2C2, CACHD1, CACNA1A, CACNA1B, CACNA1C, CACNA1D, CACNA1E, CACNA1F, CACNA1G, CACNA1I, CACNA1S, CACNA2D1, CACNA2D3, CACNB1, CACNB2, CACNB3,
CACNB4, CACNG1, CACNG2, CACNG3, CACNG4, CACNG5, CACNG7, CACNG8, CALHM1, CATSPER1, CATSPER2, CATSPER3, CATSPER4, F1MLH0, FAIM2, GRIK3, GRIN1, GRIN2A, GRIN2B, GRIN2D, GRIN3B, GRINA, GRM7, ITPR1, ITPR2,
ITPR3, LETM1, LOC101904413, MCOLN1, MCU, NCS1, OPRM1, ORAI1, ORAI2, ORAI3, P2RX1, P2RX4, PANX3, PKD1, PKD1L3, PKD2, PKD2L1, RYR1, RYR2, RYR3, SLC24A1, SLC24A2, SLC24A3, SLC24A4, SLC30A1,
SLC30A10, SLC8A1, SLC8A3, STIM2, TMBIM6, TMC1, TMC2, TMCO1, TMEM37, TPCN2, TRPA1, TRPC1, TRPC2, TRPC3, TRPC4, TRPC5, TRPC6, TRPC7, TRPM1, TRPM2, TRPM3, TRPM4, TRPM7, TRPM8, TRPV1,
TRPV3, TRPV4, TRPV5, TRPV6, TSPOAP1

Identifier: GO:0015085
Parent terms: is a metal ion transmembrane transporter activity
Child terms with annotated genes: calcium channel activity (94); P-type calcium transporter activity (8); calcium:monoatomic cation antiporter activity (11)
